small ribosomal subunit rRNA binding
Rattus norvegicus, Gene Ontology annotations

Binding to small ribosomal subunit RNA (SSU rRNA), a constituent of the small ribosomal subunit. In S. cerevisiae, this is the 18S rRNA.

Identifier: GO:0070181
Synonyms: 18S rRNA binding; SSU rRNA binding
Parent terms: is a rRNA binding
Aspect: molecular function
Evidence codes: IBA biological aspect of ancestor; IEA electronic annotation; ISO sequence orthology; ISS sequence or structural similarity

Genes annotated directly (7):
- Mrps18c (mitochondrial ribosomal protein S18C): enables, IBA
- Nsun4 (NOP2/Sun RNA methyltransferase 4): enables, ISO
- Rps3 (ribosomal protein S3): enables, ISO
- Rps3l1 (ribosomal protein S3 like 1): enables, IEA
- Cirbp (cold inducible RNA binding protein): enables, ISS; ISO
- Map3k20 (mitogen-activated protein kinase kinase kinase 20): enables, ISS; IEA; ISO
- Mrps18a (mitochondrial ribosomal protein S18A): enables, IBA
